ELK1 (ETS transcription factor ELK1)
Homo sapiens, ChEA3 tissue library, cervix

Content: genes co-expressed with the factor in samples of this tissue

Co-expressed genes (300):
SAMD1, UBQLN4, MEN1, ZNF768, TCF3, UBL4A, NFKBIL1, PLP2, FARSA, SERPINF2, ALDOA, SPINDOC, SGTA, PRKAR1B, SF3A2, ZNF653, OTUD5, PRPF19, CCDC86, PRR14, HSPBP1, EMD, ARAF, EIF3B, GARIN5A,
CDC37, TFE3, SAMD10, PPME1, SETD1A, DNAAF5, AGPAT2, RAVER1, PLIN3, CHERP, WBP1LP2, RNF208, TEAD4, EEF2, NOL3, ZNF865, CDC34, SYDE1, PPP6R1, FKBP8, BTBD2, MISP, CPTP, ZNF672, B4GALT2,
HOXC10, WIPI2, BORCS8-MEF2B, PRKCSH, DOHH, PSMD3, PIERCE1, ECE2, EEFSEC, APEX2, ZNF784, PKM, CDK16, GAPDH, C1QL1, ZNF358, NR1H2, PPP4C, NOC4L, GNMT, U2AF2, WIZ, RAB40C, TSC22D4, RPS2P5,
C10orf90, EVPLL, FOXF2, DMTN, SRM, DDX54, RNF187, OSBP2, HMG20B, ARRDC2, KIAA2013, FBRSL1, ATP5MF-PTCD1, PAGR1, POLD2, UBL7, VEGFB, LRP5, PRDX5, PFKP, RNF40, CARM1, RRP9, RBM10, MAP1S,
RPS3, PIGT, POLR2E, RELA, BAG6, FLOT2, ELF4, AC112497.1, FHL3, SLC19A1, RPP25, BCL7B, INTS15, RNF44, RAD23A, RAB11B, PREB, THAP4, RTL8A, TUBG1, CAPNS1, NCLN, RPL29, PRDX2, MCRIP2P1,
TMEM109, RASGEF1C, TMEM164, LRRC61, MED25, VPS37C, PEMT, SH2B2, FOXC1, GIT1, GDI1, DAP, SSTR5, LY6K, IMPDH1, RP13-128O4.3, NACC1, SCAF1, AATF, SIX2, THOP1, RPS2, ALX1, FCHO1, MESP1,
YIPF2, C11orf24, CCDC124, SPR, MRPL10, RARA, KIAA0319, AC005077.14, TBC1D3C, CRTC2, PPP1R14B, EXOSC5, CIZ1, UBQLN4P1, PPDPF, ZBTB12, ZYX, SLC25A6, NOB1, RPL8, IZUMO4, KCNH4, RP11-565P22.6, PTPN23, PYCR1,
FA2H, UBAP2L, SCAMP2, RP11-5A19.5, PTBP1, SRMS, MRPL28, FBXL16, B4GALT7, IRAK1, COPE, SYVN1, R3HDM4, ABCD1, CRIP1, PEX14, TTC9B, UBE2M, MATK, FBL, SMG7, MSLNL, RBM42, ZNF579, DVL1,
PFN1, SF3A1, TTLL12, RPL18, MBD6, B4GALT3, PA2G4, MMP23B, PMF1, THAP11, ZNF777, NLRX1, FOLR1, FZD10, BMP6, CAMSAP3, PRSS21, CTDNEP1, ZDHHC9, GPKOW, NTS, NR2F6, ZNRF2P1, SCAMP3, MAPKAPK3,
BABAM1, CSPG5, GORASP1, HMGA1, KRI1, WBP11, PPAN-P2RY11, NR1D1, SLC27A3, ENDOG, HYAL3, KLHDC3, TAF6, TMCC2, EIPR1, FTSJ1, PANX2, AC005943.2, CYBA, POMGNT2, NOC2L, PRMT1, FSCN1, SAC3D1, PCGF2,
SF3B4, RCOR2, PHETA1, ZNF524, COA4, COL4A6, ERI3, C1orf226, SLC38A5, GPX1, NSMF, PRDM12, TMUB1, LHPP, ARF1, BBLN, SMYD5, HK2P1, MAP3K10, ATXN2L, EIF3G, RPL23AP42, GYS1, DHX37, HDGF,
AGAP3, ARID3C, GMEB2, UBTF, TLCD3A, LHX2, USF2, SEZ6L2, MGAT4B, PPAN, EIF2AK1, SCNN1D, NMT1, RNF5, AC004057.1, HSD17B1P1, GAL, TNFRSF1A, MRPL54, CDIP1, ATF5, MED12, TAB1, CDR2L, SENP3
